decreased circulating glycerol level
Mus musculus, Mouse Genome Informatics, Mammalian Phenotype annotations of single-gene genotypes

reduced blood level of trihydroxy sugar alcohols that are precursors for synthesis of triacylglycerols, and of phospholipids and cellular glucose in the liver and adipose tissue; fat catabolism results in the release of glycerol and fatty acids into the bloodstream to be used as an energy source

Identifier: MP:0003442
Synonyms: reduced circulating glycerol level
Parent terms: is a decreased glycerol level; is a abnormal circulating glycerol level

Genes whose perturbation gives this phenotype (28):
- Aqp7 (aquaporin 7): Aqp7<tm1Tfun>/Aqp7<tm1Tfun> PMID:15591341
- Bhlhe40 (basic helix-loop-helix family, member e40): Bhlhe40<tm1b(KOMP)Wtsi>/Bhlhe40<tm1b(KOMP)Wtsi>
- Bscl2 (BSCL2 lipid droplet biogenesis associated, seipin): Bscl2<tm1.1Lchan>/Bscl2<tm1.1Lchan> PMID:22269949
- Cblif (cobalamin binding intrinsic factor): Cblif<tm1a(KOMP)Wtsi>/Cblif<tm1a(KOMP)Wtsi> PMID:27329747
- Ces1d (carboxylesterase 1D): Ces1d<tm1Reli>/Ces1d<tm1Reli> PMID:20197051
- Chd7 (chromodomain helicase DNA binding protein 7): Chd7<Whi>/Chd7<+> PMID:36232804
- Cibar1 (CBY1 interacting BAR domain containing 1): Cibar1<tm1b(KOMP)Wtsi>/Cibar1<tm1b(KOMP)Wtsi>
- Defb14 (defensin beta 14): Defb14<tm1b(KOMP)Wtsi>/Defb14<tm1b(KOMP)Wtsi>
- Dhtkd1 (dehydrogenase E1 and transketolase domain containing 1): Dhtkd1<tm1Mmgu>/Dhtkd1<tm1Mmgu> PMID:32169121
- Dop1b (DOP1 leucine zipper like protein B): Dop1b<tm1a(EUCOMM)Wtsi>/Dop1b<tm1a(EUCOMM)Wtsi>
- Elk4 (ETS transcription factor ELK4): Elk4<tm1a(EUCOMM)Wtsi>/Elk4<tm1a(EUCOMM)Wtsi>
- Entpd1 (ectonucleoside triphosphate diphosphohydrolase 1): Entpd1<tm1a(EUCOMM)Wtsi>/Entpd1<tm1a(EUCOMM)Wtsi>
- Epb41l5 (erythrocyte membrane protein band 4.1 like 5): Epb41l5<tm1a(EUCOMM)Hmgu>/Epb41l5<+>
- Gsk3a (glycogen synthase kinase 3 alpha): Gsk3a<tm1a(EUCOMM)Wtsi>/Gsk3a<tm1a(EUCOMM)Wtsi>
- Gys2 (glycogen synthase 2): Gys2<tm1a(KOMP)Wtsi>/Gys2<tm1a(KOMP)Wtsi>
- Lipe (lipase E, hormone sensitive type): Lipe<tm1Ishi>/Lipe<tm1Ishi> PMID:10639158
- Lrig3 (leucine-rich repeats and immunoglobulin-like domains 3): Lrig3<tm1.1Hhed>/Lrig3<tm1.1Hhed> PMID:27009049
- Mgll (monoglyceride lipase): Mgll<tm1.1Rzim>/Mgll<tm1.1Rzim> PMID:21454566
- Mindy1 (MINDY lysine 48 deubiquitinase 1): Mindy1<tm1a(EUCOMM)Wtsi>/Mindy1<tm1a(EUCOMM)Wtsi>
- Nsun2 (NOL1/NOP2/Sun domain family member 2): Nsun2<tm1a(EUCOMM)Wtsi>/Nsun2<tm1a(EUCOMM)Wtsi> PMID:24652767
- P2rx7 (purinergic receptor P2X, ligand-gated ion channel, 7): P2rx7<tm1a(EUCOMM)Wtsi>/P2rx7<tm1a(EUCOMM)Wtsi>
- P2ry13 (purinergic receptor P2Y, G-protein coupled 13): P2ry13<tm1Dgen>/P2ry13<tm1Dgen> PMID:20817122
- Rpia (ribose 5-phosphate isomerase A): Rpia<tm1a(KOMP)Wtsi>/Rpia<+>
- Rpn2 (ribophorin II): Rpn2<tm1a(EUCOMM)Wtsi>/Rpn2<+>
- Scube3 (signal peptide, CUB domain, EGF-like 3): Scube3<m1Mhda>/Scube3<m1Mhda> PMID:27815347
- Setmar (SET domain without mariner transposase fusion): Setmar<tm1a(EUCOMM)Wtsi>/Setmar<tm1a(EUCOMM)Wtsi>
- Sidt2 (SID1 transmembrane family, member 2): Sidt2<em1(IMPC)Wtsi>/Sidt2<em1(IMPC)Wtsi>
- Thrb (thyroid hormone receptor beta): Thrb<tm2a(EUCOMM)Wtsi>/Thrb<tm2a(EUCOMM)Wtsi>
